Gene set: mir99a
Species: Homo sapiens
Database: Harmonizome dataset GeneRIF Biological Term Annotations
Set type: biological term
Association: gene-biological term associations from literature-supported statements describing functions of genes
Measurement: association by literature curation

Genes (13):
MIR125B1, MIR429, IGF1R, MIR199B, MIR125B2, MIR99A, MIR100, MIR192, TACC3, KLK3, MIR99B, FGFR3, MTOR
